# sphingolipid biosynthetic process

Organism: Sus scrofa
Source: Gene Ontology annotations
Aspect: biological process
Evidence codes: IBA biological aspect of ancestor; IEA electronic annotation

The chemical reactions and pathways resulting in the formation of sphingolipids, any of a class of lipids containing the long-chain amine diol sphingosine or a closely related base (a sphingoid).

Genes annotated directly (2):
- KDSR (3-ketodihydrosphingosine reductase): involved in, IEA; IBA
- HACD2 (3-hydroxyacyl-CoA dehydratase 2): involved in, IBA; IEA

Genes annotated directly: involved in, IBA (8):
ELOVL1 ELOVL2 ELOVL4 ELOVL5 ELOVL6 HACD1 HACD3 HACD4

Genes annotated directly: involved in, IEA (6):
- ACER1 (alkaline ceramidase 1)
- DEGS1 (delta 4-desaturase, sphingolipid 1)
- GDF1 (growth differentiation factor 1)
- DEGS2 (delta 4-desaturase, sphingolipid 2)
- SPTLC2 (serine palmitoyltransferase long chain base subunit 2)
- B3GNT5 (UDP-GlcNAc:betaGal beta-1,3-N-acetylglucosaminyltransferase 5)

Further genes annotated to more specific terms (50):
- A0A8W4FF48
- A4GALT (alpha 1,4-galactosyltransferase)
- ABCA8 (ATP binding cassette subfamily A member 8)
- ACER2 (alkaline ceramidase 2)
- ACER3 (alkaline ceramidase 3)
- ALOX12B (arachidonate 12-lipoxygenase, 12R type)
- ALOXE3 (arachidonate lipoxygenase 3)
- ASAH1 (N-acylsphingosine amidohydrolase 1)
- ASAH2 (N-acylsphingosine amidohydrolase 2)
- B3GALT4 (beta-1,3-galactosyltransferase 4)
- B4GALNT1 (beta-1,4-N-acetyl-galactosaminyltransferase 1)
- B4GALT5 (beta-1,4-galactosyltransferase 5)
- B4GALT6 (beta-1,4-galactosyltransferase 6)
- CERS2 (ceramide synthase 2)
- CERS3 (ceramide synthase 3)
- CERS4 (ceramide synthase 4)
- CERS5 (ceramide synthase 5)
- CERS6 (ceramide synthase 6)
- CERT1 (ceramide transporter 1)
- CYP4F22 (cytochrome P450 family 4 subfamily F member 22)
- FA2H (fatty acid 2-hydroxylase)
- FUT9 (fucosyltransferase 9)
- GAL3ST1 (galactose-3-O-sulfotransferase 1)
- GBA1 (glucosylceramidase beta 1)
- LOC397380 (beta-1,4-galactosyltransferase 4)
- OSBP (oxysterol binding protein)
- PLEKHA8 (pleckstrin homology domain containing A8)
- PNPLA1 (patatin like phospholipase domain containing 1)
- SAMD8 (sterile alpha motif domain containing 8)
- SGMS1 (sphingomyelin synthase 1)
- SGMS2 (sphingomyelin synthase 2)
- SMPD1 (sphingomyelin phosphodiesterase 1)
- SMPD2 (sphingomyelin phosphodiesterase 2)
- SMPD5 (sphingomyelin phosphodiesterase 5)
- SPHK1 (sphingosine kinase 1)
- SPHK2 (sphingosine kinase 2)
- SPTLC1 (serine palmitoyltransferase long chain base subunit 1)
- SPTLC3 (serine palmitoyltransferase long chain base subunit 3)
- SPTSSA (serine palmitoyltransferase small subunit A)
- SPTSSB (serine palmitoyltransferase small subunit B)
- ST3GAL1 (ST3 beta-galactoside alpha-2,3-sialyltransferase 1)
- ST3GAL2 (ST3 beta-galactoside alpha-2,3-sialyltransferase 2)
- ST6GALNAC3 (ST6 N-acetylgalactosaminide alpha-2,6-sialyltransferase 3)
- ST6GALNAC4 (ST6 N-acetylgalactosaminide alpha-2,6-sialyltransferase 4)
- ST6GALNAC5 (ST6 N-acetylgalactosaminide alpha-2,6-sialyltransferase 5)
- ST6GALNAC6 (ST6 N-acetylgalactosaminide alpha-2,6-sialyltransferase 6)
- ST8SIA4 (ST8 alpha-N-acetyl-neuraminide alpha-2,8-sialyltransferase 4)
- ST8SIA6 (ST8 alpha-N-acetyl-neuraminide alpha-2,8-sialyltransferase 6)
- TLCD3B (TLC domain containing 3B)
- UGCG (UDP-glucose ceramide glucosyltransferase)

Identifier: GO:0030148
Synonyms: sphingolipid anabolism; sphingolipid biosynthesis; sphingolipid formation; sphingolipid synthesis
Parent terms: is a sphingolipid metabolic process; is a lipid biosynthetic process
Child terms with annotated genes: sphinganine-1-phosphate biosynthetic process (1); sphingomyelin biosynthetic process (12); glycosphingolipid biosynthetic process (24); ceramide biosynthetic process (44); sphingoid biosynthetic process (14)
